Organism: Drosophila melanogaster
Source: Gene Ontology annotations
Aspect: biological process
Evidence codes: IBA biological aspect of ancestor; IEA electronic annotation; IMP mutant phenotype; NAS non-traceable author statement; TAS traceable author statement

Genes annotated directly (13):
- Acp26Ab (Accessory gland protein 26Ab): involved in, IEA
- dlg1 (discs large 1): involved in, IMP PMID:18171947
- dnc (dunce): involved in, TAS PMID:14504657
- dsf (dissatisfaction): involved in, NAS PMID:11256069
- fru (fruitless): involved in, IMP PMID:11291102
- Pdf (Pigment-dispersing factor): involved in, IMP PMID:23849197
- per (period): involved in, IMP PMID:11470898
- ple (pale): involved in, IBA
- Rac2 (Rac2): involved in, IMP PMID:24488496
- rut (rutabaga): involved in, TAS PMID:12486700
- sra (sarah): involved in, IEA
- tim (timeless): involved in, IMP PMID:11470898
- to (takeout): involved in, TAS PMID:15551265

Further genes annotated to more specific terms (290):
CG18135, tko, Npc2b, Nrg, Jhe, Acp33A, NLaz, Anp, Cpr67Fb, CG2852, Dh31, Fmr1, msopa, mle, Acp62F, CG14034, CG31883, Sfp33A3, Gr98a, Dysb, CG17575, Sfp33A2, lectin-46Ca, regucalcin, fest,
Gr59f, clt, CtsK2, CG10433, Gr8a, Cpr51A, Acp24A4, Lnk, polyph, Sfp78E, CG6071, CG5162, Sfp24Ba, Sfp60F, lush, ppk23, Sfp24Bc, SIFa, CG9997, Gr57a, Sh, fne, Acp98AB, Tbh, nonA,
Spn28B, frma, Met75Cb, mGluR, ssp7, mil, Ilp5, Fad2, Acp53Ea, Crz, Met75Ca, Gr47a, Esp, CG17472, Sfp96F, Nlg2, CG15117, Spn42Dd, CG10651, Dnah3, CG34130, CG31419, lectin-46Cb, CG11037, Spn75F,
Syn, Spn28F, Gr28a, CG10041, CG31680, CG32833, Obp56g, NPF, lig, Spn77Bc, Acp63F, CG5402, Obp56f, Adar, Abd-B, CG31704, lectin-29Ca, Nep2, CG34002, ppk25, Sfp36F, orb2, Poxn, ato, Desat1,
Ebp, Acp32CD, Gld, bol, CG43319, shep, Acp29AB, Ir84a, Sems, eloF, CheB42a, pain, Acp53C14a, Dnai2, gb, CASK, SIFaR, egh, Sfp84E, CG18284, SPR, Qsox2, Bbd, CaMKII, Egm,
CG42564, CG31515, CG34435, CG10862, CG9029, Sfp87B, CG11598, Gr68a, CG31659, cac, Gr43a, Sfp93F, jhamt, PPYR1, Acp26Aa, Dup99B, Obp69a, Gpxl, CG34033, CG3662, CG4815, CG9168, Spn38F, Semp1, Obp22a,
Gr9a, prt, Gr59e, CG15635, NUCB1, Sfp33A4, OdsH, TfAP-2, CG34129, Mst57Da, Peritrophin-A, CG18628, Sfp23F, ss, CG10730, natalisin, CG11630, Sfp35C, Pal1, Orcokinin, mbl, lncRNA:flam, CG33259, ppk29, tipE,
Pkd2, slo, SP, Acp53C14b, tilB, Gr39a, Sfp24C1, CG44008, Sfp65A, lncRNA:sphinx, dati, mAcon2, Acp76A, para, Pde1c, Or67d, IBIN, Gr93c, Or82a, Ccp84Ad, Sfp26Ad, Btk, CG13965, Acp95EF, 5-HT1A,
Mst57Db, Hexo2, CG15641, Gr10b, Gr93b, Kpc1, Sfp24Bb, InR, CG4546, CG11608, Gr32a, y, CG10587, Ilp3, retn, Sfp51E, hdly, CG6426, aqrs, Gr23a, dsx, CG34034, BG642163, Sfp70A4, Gr33a,
Obp51a, Gr28b, BG642312, Jhbp5, Gr2a, CG30486, amn, Cys, fipi, mfas, hec, FoxP, Oamb, 5-HT7, Ilp2, Sfp77F, CG17919, Qsox3, JhI-26, CG17242, pros, eag, antr, Sfp38D, CG17097,
twz, Sfp53D, spin, S-Lap7, Gr93a, lectin-30A, w, Gr39b, CG34051, Sfp33A1, qtc, EbpII, Ktl, Obp56e, EbpIII, Phm, Obp56i, Sfp24F, btv, CG31418, lov, Acp53C14c, scpr-A, CG5267, Mst57Dc,
Kpc2, Sfp26Ac, Gr66a, lobo, Gr77a, Spn77Bb, Gr93d, CG31872, CG1701, Acp36DE, Gr47b, Est-6, CG30395, intr, Sfp79B

GO term: mating behavior
The behavioral interactions between organisms for the purpose of mating, or sexual reproduction resulting in the formation of zygotes.
Identifier: GO:0007617
Synonyms: mating behaviour
Parent terms: is a reproductive behavior
Child terms with annotated genes: courtship behavior (101); copulation (180); mating behavior, sex discrimination (9); male mating behavior (94); female mating behavior (45)
